GO term: mitochondrial inner membrane peptidase complex
Species: Dictyostelium discoideum
Database: Gene Ontology annotations
Description: Protease complex of the mitochondrial inner membrane, consisting of at least two subunits, involved in processing of both nuclear- and mitochondrially-encoded proteins targeted to the intermembrane space.
Identifier: GO:0042720
Synonyms: mitochondrion inner membrane peptidase complex
Parent terms: is a inner mitochondrial membrane protein complex; is a serine-type endopeptidase complex
Aspect: cellular component
Evidence codes: IBA biological aspect of ancestor

Genes annotated directly (1):
- DDB_G0283049 (hypothetical protein): part of, IBA
